GO term: branched-chain 2-oxo acid dehydrogenase activity
Species: Rattus norvegicus
Database: Gene Ontology annotations
Description: Catalysis of the reaction: N(6)-[(R)-lipoyl]-L-lysyl-[dihydrolipoyllysine-residue (2-methylpropanoyl)transferase] + 3-methyl-2-oxobutanoate + H+ = N(6)-[(R)-S(8)-2-methylpropanoyldihydrolipoyl]-L-lysyl-[dihydrolipoyllysine-residue (2-methylpropanoyl)transferase] + CO2. Also acts on 4-methyl-2-oxopentanoate and (S)-3-methyl-2-oxopentanoate, so that it acts on the 2-oxo acids that derive from the action of transaminases on valine, leucine and isoleucine.
Identifier: GO:0003863
Parent terms: is a oxidoreductase activity, acting on the aldehyde or oxo group of donors, disulfide as acceptor
Aspect: molecular function
Evidence codes: IEA electronic annotation; ISO sequence orthology; ISS sequence or structural similarity

Genes annotated directly (2):
- Bckdha (branched chain keto acid dehydrogenase E1 subunit alpha): contributes to, ISS; ISO | enables, IEA; ISS; ISO
- Bckdhb (branched chain keto acid dehydrogenase E1 subunit beta): contributes to, ISS; ISO | enables, IEA; ISS; ISO
